Disease: 8p23.1 microdeletion syndrome
Species: Homo sapiens
Database: Orphanet rare diseases and associated genes
Description: 8p23.1 deletion involves a partial deletion of the short arm of chromosome 8 characterized by low birth weight, postnatal growth deficiency, mild intellectual deficit, hyperactivity, craniofacial abnormalities, and congenital heart defects.
Identifier: ORPHA:251071
Parent terms: is a Partial deletion of the short arm of chromosome 8 syndrome; is a Syndromic urogenital tract malformation

Associated genes (1):
- GATA4 (GATA binding protein 4): role in the phenotype, PMID:10090897 PMID:19606479
